Relations of Homo sapiens UBE2Z in curated interaction databases, through Pathway Commons

UBE2Z interacts with AK8 (IntAct/BioGRID) [PMID 25416956]; AP1G2 (IntAct) [PMID 19549727]; BAG3 (BioGRID) [PMID 23824909]; BMPR1B (BIND/HPRD) [PMID 15761153]; CCT3 (IntAct/BioGRID) [PMID 32296183]; CEP19 (BioGRID) [PMID 33961781]; DHX15 (BioGRID) [PMID 35831314]; DNAJB6 (BioGRID) [PMID 33961781]; DZIP3 (IntAct/BioGRID) [PMID 19549727]; GORASP2 (IntAct/BioGRID) [PMID 32296183]; GTF2IRD2 (BioGRID) [PMID 33961781]; GUK1 (IntAct) [PMID 19549727]; HERC5 (BioGRID) [PMID 35671810]; HLTF (IntAct/BioGRID) [PMID 19690564]; HMBOX1 (IntAct/BioGRID) [PMID 25416956]; HSPA1A (BioGRID) [PMID 32687490]; HSPA1B (BioGRID) [PMID 32687490]; HSPA7 (BioGRID) [PMID 32687490]; INCA1 (IntAct/BioGRID) [PMID 32296183]; INTS8 (IntAct) [PMID 19549727]; LNX1 (IntAct) [PMID 19549727]; LNX2 (IntAct/BioGRID) [PMID 19549727]; LPL (IntAct/BioGRID/HPRD) [PMID 16169070]; LRRK2 (IntAct) [PMID 31046837]; MDM2 (IntAct/BioGRID) [PMID 19690564].
UBE2Z interacts with MOV10 (BioGRID) [PMID 22658674]; NXF1 (BioGRID) [PMID 22658674]; OTUB1 (BioGRID) [PMID 30718280]; PLEKHA2 (BioGRID) [PMID 33961781]; PLEKHA6 (IntAct/BioGRID) [PMID 32296183]; PLEKHF2 (IntAct/BioGRID/HPRD) [PMID 16189514, 32296183]; PPP1CA (IntAct/BioGRID) [PMID 22321011]; PRKN (BioGRID) [PMID 24647965, 33730565, 35256949, 35987950]; PRNP (IntAct/BioGRID) [PMID 29791485]; PSME3 (IntAct) [PMID 19549727]; RABGGTB (BioGRID) [PMID 33961781]; RANBP9 (IntAct) [PMID 19549727]; RAPSN (IntAct/BioGRID) [PMID 19549727]; REL (IntAct/BioGRID) [PMID 25416956]; RNF103 (IntAct/BioGRID) [PMID 19690564]; RNF130 (IntAct/BioGRID) [PMID 19690564]; RNF139 (IntAct/BioGRID) [PMID 19690564]; RNF144B (IntAct/BioGRID) [PMID 19690564]; RNF150 (IntAct/BioGRID) [PMID 19690564]; RNF166 (IntAct/BioGRID) [PMID 19549727]; RNF41 (IntAct/BioGRID) [PMID 19690564]; RNF5 (IntAct/BioGRID) [PMID 19549727]; SMAD1 (BIND/HPRD) [PMID 15761153]; SMAD4 (BIND/HPRD) [PMID 15761153]; SRA1 (IntAct/HPRD) [PMID 16169070].
UBE2Z interacts with SYVN1 (IntAct/BioGRID) [PMID 19690564]; TGFBR1 (BIND/HPRD) [PMID 15761153]; TRAF2 (IntAct) [PMID 19690564]; TRAIP (IntAct/BioGRID) [PMID 19549727]; TRIM27 (IntAct/BioGRID) [PMID 19549727]; TRIM3 (IntAct/BioGRID) [PMID 32296183]; TRIM46 (IntAct/BioGRID) [PMID 19549727]; TRIM65 (IntAct/BioGRID) [PMID 19549727]; TRIM67 (BioGRID) [PMID 36215168]; UBA1 (BioGRID) [PMID 25768649, 27425610]; UBA6 (BioGRID) [PMID 17597759, 19250909, 20975683, 22427669, 24528925, 27569286 and 2 more]; UBC (BioGRID) [PMID 27182664]; UBD (IntAct/BioGRID) [PMID 20975683, 24528925, 30718280]; UBR1 (BioGRID) [PMID 21816346]; UBR2 (BioGRID) [PMID 21816346]; UBR3 (BioGRID) [PMID 21816346]; WDR12 (BioGRID) [PMID 22939629]; XPO1 (BioGRID) [PMID 22939629]; ZHX1-C8orf76 (BioGRID) [PMID 33961781]; ZRANB1 (BioGRID) [PMID 35944360].